Gene set: BBC1
Species: Saccharomyces cerevisiae
Database: YeastEnrichr library PPI Hubs BioGRID 2018
Set type: interaction partners of the named gene

Genes (88):
- LSM8 (U4/U6-U5 snRNP complex subunit LSM8)
- PEX13 (peroxin PEX13)
- ILV1 (threonine ammonia-lyase ILV1)
- ARC40 (Arc40p)
- ENT2 (epsin)
- SPT21 (Spt21p)
- RCK2 (serine/threonine protein kinase RCK2)
- SSN8 (cyclin-dependent protein serine/threonine kinase regulator SSN8)
- GDB1 (bifunctional 4-alpha-glucanotransferase/amylo-alpha-1,6-glucosidase)
- CCR4 (CCR4-NOT core exoribonuclease subunit CCR4)
- DHH1 (DExD/H-box ATP-dependent RNA helicase DHH1)
- SIZ1 (SUMO ligase SIZ1)
- RTT106 (Rtt106p)
- RPN11 (proteasome regulatory particle lid subunit RPN11)
- SSA1 (Hsp70 family ATPase SSA1)
- HRT1 (SCF ubiquitin ligase complex subunit HRT1)
- UFD1 (polyubiquitin-binding protein UFD1)
- PHO85 (cyclin-dependent serine/threonine-protein kinase PHO85)
- PTK2 (protein kinase PTK2)
- PKC1 (protein kinase C)
- MYO3 (myosin 3)
- HTB2 (histone H2B)
- HEK2 (Hek2p)
- AIM21 (Aim21p)
- YJR115W (uncharacterized protein)
- ANB1 (translation elongation factor eIF-5A)
- CRN1 (coronin)
- TPK1 (cAMP-dependent protein kinase catalytic subunit TPK1)
- LRG1 (GTPase-activating protein LRG1)
- MTH1 (Mth1p)
- BNI1 (formin BNI1)
- LAS17 (actin-binding protein LAS17)
- UBC
- BZZ1 (Bzz1p)
- RPL19B (60S ribosomal protein eL19 RPL19B)
- DNF3 (aminophospholipid-translocating P4-type ATPase DNF3)
- NOT5 (CCR4-NOT core subunit NOT5)
- ADH7 (NADP-dependent alcohol dehydrogenase)
- GSY2 (glycogen (starch) synthase GSY2)
- CPR1 (peptidylprolyl isomerase CPR1)
- APP1 (phosphatidate phosphatase APP1)
- AIM3 (Aim3p)
- YDL129W (uncharacterized protein)
- PCL6 (Pcl6p)
- SPT5 (transcription elongation factor SPT5)
- STD1 (Std1p)
- RPL40A (ubiquitin-60S ribosomal protein eL40 RPL40A fusion protein)
- UBP7 (ubiquitin-specific protease UBP7)
- PUF3 (mRNA-binding protein PUF3)
- GCR2 (Gcr2p)
- BBC1 (Bbc1p)
- HAP4 (transcription factor HAP4)
- CMR1 (Cmr1p)
- NFI1 (SUMO ligase NFI1)
- RMR1 (Rmr1p)
- YJR149W (putative nitronate monooxygenase)
- FIR1 (Fir1p)
- NAB2 (mRNA-binding protein NAB2)
- TGL5 (triacylglycerol lipase)
- SSB1 (Hsp70 family ATPase SSB1)
- MID2 (Mid2p)
- SKT5 (Skt5p)
- MUS81 (Mus81p)
- NNF1 (MIND complex subunit NNF1)
- ARC15 (Arc15p)
- TPD3 (protein phosphatase 2A structural subunit TPD3)
- NDC80 (kinetochore-associated Ndc80 complex subunit NDC80)
- ISW1 (chromatin-remodeling ATPase ISW1)
- BNR1 (formin BNR1)
- MIG1 (transcription factor MIG1)
- VAC14 (Vac14p)
- SSC1 (Hsp70 family ATPase SSC1)
- NMD2 (Nmd2p)
- CDC6 (AAA family ATPase CDC6)
- ACC1 (acetyl-CoA carboxylase ACC1)
- RRP7 (Rrp7p)
- VRP1 (Vrp1p)
- BFR1 (Bfr1p)
- FAP1 (Fap1p)
- MYO5 (myosin 5)
- CDC55 (protein phosphatase 2A regulatory subunit CDC55)
- SPR6 (Spr6p)
- PAN3 (PAN-complex poly(A)-binding subunit PAN3)
- PHO4 (phosphate-sensing transcription factor PHO4)
- NDL1 (Ndl1p)
- HOF1 (formin-binding protein HOF1)
- SAM50 (SAM complex subunit SAM50)
- CSE4 (centromeric DNA-binding histone H3-like protein CSE4)
